# MUL1

Organism: Homo sapiens
Source: Harmonizome dataset Pathway Commons Protein-Protein Interactions
Set type: interacting protein
Association: protein-protein associations from low-throughput or high-throughput protein-protein interaction data
Measurement: association by data aggregation

mitochondrial E3 ubiquitin protein ligase 1.  (NCBI Entrez Gene Database, 79594)

Genes (23):
VPS26A, UBE2L6, VPS35, UBE2W, TAP1, SUMO1, UBA52, UBE2E3, TANK, UBE2U, AKT1, TRAF2, UBE2D3, UBE2D1, TP53, UBC, MAVS, UBE2I, APPBP2, DNM1L, UBE2E1, UBE2D2, UBE2D4

Link: http://www.ncbi.nlm.nih.gov/gene/79594
